GO term: acireductone synthase activity
Species: Candida dubliniensis CD36
Database: Gene Ontology annotations
Description: Catalysis of the reactions:5-methylsulfanyl-2,3-dioxopentyl phosphate + H2O = 1,2-dihydroxy-5-(methylsulfanyl)pent-1-en-3-one + phosphate.
Identifier: GO:0043874
Parent terms: is a phosphatase activity
Aspect: molecular function
Evidence codes: IEA electronic annotation

Genes annotated directly (1):
- CD36_16690 (putative acireductone synthase): enables, IEA
